primary ciliary dyskinesia
Drosophila melanogaster, Alliance of Genome Resources disease annotations

A ciliopathy that is characterized by impaired function of the cilia lining the respiratory tract (lower and upper, sinuses, Eustachian tube, middle ear) and fallopian tube.

Identifier: DOID:9562
Synonyms: immotile ciliary syndrome
Parent terms: is a Ciliary Motility Disorders
Child terms with annotated genes: Kartagener syndrome (16); primary ciliary dyskinesia 46 (1); primary ciliary dyskinesia 47 and lissencephaly (1); primary ciliary dyskinesia 48 (1); primary ciliary dyskinesia 50 (1); primary ciliary dyskinesia 51 (1); primary ciliary dyskinesia 52 (1); primary ciliary dyskinesia 53 (6); primary ciliary dyskinesia 1 (1); primary ciliary dyskinesia 21 (1); primary ciliary dyskinesia 22 (1); primary ciliary dyskinesia 14 (1); primary ciliary dyskinesia 3 (2); primary ciliary dyskinesia 12 (1); primary ciliary dyskinesia 11 (1); primary ciliary dyskinesia 32 (1); primary ciliary dyskinesia 18 (1); primary ciliary dyskinesia 7 (2); primary ciliary dyskinesia 28 (1); primary ciliary dyskinesia 19 (1); primary ciliary dyskinesia 23 (1); primary ciliary dyskinesia 34 (1); primary ciliary dyskinesia 27 (2); primary ciliary dyskinesia 10 (1); primary ciliary dyskinesia 16 (2); primary ciliary dyskinesia 25 (1); primary ciliary dyskinesia 13 (1); primary ciliary dyskinesia 33 (1); primary ciliary dyskinesia 35 (1); primary ciliary dyskinesia 17 (1); primary ciliary dyskinesia 9 (3); primary ciliary dyskinesia 15 (1); primary ciliary dyskinesia 30 (1); primary ciliary dyskinesia 20 (1); primary ciliary dyskinesia 2 (1); primary ciliary dyskinesia 26 (1); primary ciliary dyskinesia 24 (1); primary ciliary dyskinesia 36 (1); primary ciliary dyskinesia 40 (3); primary ciliary dyskinesia 39 (1); primary ciliary dyskinesia 45 (4); primary ciliary dyskinesia 41 (1)
Evidence codes: IEA electronic annotation

Associated genes (20):
- betaTub56D (beta-Tubulin at 56D): implicated via orthology, IEA based on Tubb4b (Mmu)
- l(2)41Ab (lethal (2) 41Ab): implicated via orthology, IEA based on ccdc40 (Dre)
- CG7568 (uncharacterized protein): implicated via orthology, IEA based on Daw1 (Mmu)
- CG1571 (uncharacterized protein): implicated via orthology, IEA based on Dnai2 (Mmu)
- sli (slit): implicated via orthology, IEA based on Slit2 (Mmu)
- Cby (Chibby): implicated via orthology, IEA based on Cby1 (Mmu)
- kl-3 (male fertility factor kl3): implicated via orthology, IEA based on Dnah5 (Mmu)
- TTLL1B (Tubulin tyrosine ligase-like 1B): implicated via orthology, IEA based on Ttll1 (Mmu)
- Zmynd10 (Zinc finger MYND-type containing 10): implicated, CEA (P{EPgy2}Zmynd10<EY10866>) PMID:23891471
- Dnaaf6 (Dynein axonemal assembly factor 6): implicated via orthology, IEA based on dnaaf6 (Dre)
- CG10859 (uncharacterized protein): implicated via orthology, IEA based on Dnai2 (Mmu)
- AP-1-2beta (Adaptor Protein complex 1/2, beta subunit): implicated via orthology, IEA based on Ap1b1 (Mmu)
- TTLL1A (Tubulin tyrosine ligase-like 1A): implicated via orthology, IEA based on Ttll1 (Mmu)
- CG15547 (uncharacterized protein): implicated via orthology, IEA based on nme5 (Dre)
- Dhc1 (Dynein heavy chain 1): implicated via orthology, IEA based on Dnah5 (Mmu)
- Dnaaf5 (Dynein axonemal assembly factor 5): implicated, CEA (P{KK102625}unspecified) PMID:25232951; CEA (Dnaaf5<27>) PMID:25232951
- Fur2 (Furin 2): implicated via orthology, IEA based on Pcsk5 (Mmu)
- Dnai2 (dynein, axonemal, intermediate chain 2): implicated via orthology, IEA based on Dnai2 (Mmu)
- CG13901 (uncharacterized protein): implicated via orthology, IEA based on Dpcd (Mmu)
- CG13202 (uncharacterized protein): implicated via orthology, IEA based on dnaaf19 (Dre)

Further genes annotated to more specific terms (43):
- BRWD3 (BRWD3)
- Ccdc114 (Coiled-coil domain containing protein 114)
- CCDC151 (Coiled-coil domain containing protein 151)
- Ccdc39 (Coiled-coil domain containing protein 39)
- CG10510 (uncharacterized protein)
- CG10839 (uncharacterized protein)
- CG10958 (uncharacterized protein)
- CG12020 (uncharacterized protein)
- CG13502 (uncharacterized protein)
- CG14185 (uncharacterized protein)
- CG15177 (uncharacterized protein)
- CG18675 (uncharacterized protein)
- CG2256 (uncharacterized protein)
- CG30259 (uncharacterized protein)
- CG31294 (uncharacterized protein)
- CG3339 (uncharacterized protein)
- CG34274 (uncharacterized protein)
- CG34297 (uncharacterized protein)
- CG3565 (uncharacterized protein)
- CG6980 (uncharacterized protein)
- CG9313 (uncharacterized protein)
- d-cup (davis-cup)
- Dhc36C (Dynein heavy chain at 36C)
- Dhc93AB (Dynein heavy chain at 93AB)
- Dnaaf3 (Dynein axonemal assembly factor 3)
- Dnaaf4 (Dynein axonemal assembly factor 4)
- dtr (defective transmitter release)
- fu (fused)
- Gas8 (Growth arrest specific protein 8)
- gudu (gudu)
- kl-5 (male fertility factor kl5)
- Nop17l (Nop17 like)
- ODA-Dnal1 (Outer dynein arm dynein axonemal light chain 1)
- p53 (p53)
- pigs (pickled eggs)
- Rsph1 (Radial spoke head protein 1)
- Rsph3 (Radial spoke head protein 3)
- Rsph4a (Radial spoke head protein 4a)
- Rsph9 (Radial spoke head protein 9)
- sowi (solwind)
- Spag1 (Spag1 axonemal dynein assembly factor)
- sunz (sungrazer)
- tilB (touch insensitive larva B)
